nimetazepam
Homo sapiens, DSigDB

Evidence: PubChem bioassay activity

Targets (3):
- AR (androgen receptor): Potency 1.8834 uM
- NR3C1 (nuclear receptor subfamily 3 group C member 1): Ratio Potency (uM) 0.441903 uM
- TDP1 (tyrosyl-DNA phosphodiesterase 1): Potency 16.7889 uM
